# small GTPase binding (GO:0031267) (part 1 of 2)

Organism: Homo sapiens
Source: miEAA, GO Annotations indirect mature

microRNAs (1868):
hsa-miR-8081, hsa-miR-30c-5p, hsa-miR-99b-3p, hsa-miR-3927-3p, hsa-miR-195-5p, hsa-miR-32-5p, hsa-miR-218-1-3p, hsa-miR-3622a-5p, hsa-miR-676-5p, hsa-miR-513b-3p, hsa-miR-374c-5p, hsa-miR-4471, hsa-miR-6732-3p, hsa-miR-4999-5p, hsa-miR-499a-5p, hsa-miR-5191, hsa-miR-4262, hsa-miR-3187-5p, hsa-miR-6501-3p, hsa-miR-6878-3p, hsa-miR-548e-5p, hsa-miR-520e-3p, hsa-miR-4632-5p, hsa-miR-548bb-5p, hsa-miR-5690,
hsa-miR-22-3p, hsa-miR-365a-5p, hsa-miR-6803-5p, hsa-miR-6835-3p, hsa-miR-6760-5p, hsa-miR-3065-5p, hsa-miR-651-3p, hsa-miR-378g, hsa-miR-3189-3p, hsa-miR-377-5p, hsa-miR-892b, hsa-miR-6771-3p, hsa-miR-4735-5p, hsa-miR-383-5p, hsa-miR-7854-3p, hsa-miR-548ak, hsa-miR-7162-5p, hsa-miR-5093, hsa-miR-624-3p, hsa-miR-3910, hsa-miR-4718, hsa-miR-324-5p, hsa-miR-504-3p, hsa-miR-4287, hsa-miR-5195-5p,
hsa-miR-193b-3p, hsa-miR-4423-3p, hsa-miR-5683, hsa-miR-4298, hsa-miR-1237-5p, hsa-miR-6734-5p, hsa-miR-4697-5p, hsa-miR-548v, hsa-miR-6800-5p, hsa-miR-489-3p, hsa-miR-8054, hsa-miR-486-3p, hsa-miR-4787-5p, hsa-miR-3942-3p, hsa-miR-302f, hsa-miR-548a-3p, hsa-miR-627-3p, hsa-miR-320a-3p, hsa-miR-449c-5p, hsa-miR-758-5p, hsa-miR-628-5p, hsa-miR-4478, hsa-miR-5699-3p, hsa-miR-2052, hsa-miR-6715b-5p,
hsa-miR-3116, hsa-miR-936, hsa-miR-3937, hsa-miR-483-5p, hsa-miR-6743-5p, hsa-miR-3622a-3p, hsa-miR-302e, hsa-miR-6785-5p, hsa-miR-4745-5p, hsa-miR-329-3p, hsa-miR-122-3p, hsa-miR-511-3p, hsa-miR-203a-5p, hsa-miR-6784-3p, hsa-miR-1275, hsa-miR-612, hsa-miR-5006-3p, hsa-miR-4723-3p, hsa-miR-548au-3p, hsa-miR-7845-5p, hsa-miR-6880-5p, hsa-miR-6837-5p, hsa-miR-378c, hsa-miR-3681-3p, hsa-miR-5004-5p,
hsa-miR-4730, hsa-miR-4437, hsa-miR-3689c, hsa-miR-6886-5p, hsa-miR-6728-5p, hsa-miR-4525, hsa-miR-194-3p, hsa-miR-3666, hsa-miR-4709-5p, hsa-miR-4771, hsa-miR-545-3p, hsa-miR-4755-5p, hsa-miR-2392, hsa-miR-1238-5p, hsa-miR-636, hsa-miR-425-5p, hsa-miR-2276-5p, hsa-miR-4423-5p, hsa-miR-548l, hsa-miR-149-5p, hsa-miR-3649, hsa-miR-605-3p, hsa-miR-4258, hsa-miR-4488, hsa-miR-583,
hsa-miR-3162-3p, hsa-miR-6807-5p, hsa-miR-549a-3p, hsa-miR-3609, hsa-miR-4791, hsa-miR-6741-5p, hsa-miR-3913-5p, hsa-miR-6511a-3p, hsa-miR-4772-3p, hsa-miR-6887-3p, hsa-miR-30b-3p, hsa-miR-373-5p, hsa-miR-1233-3p, hsa-miR-3928-5p, hsa-miR-3529-5p, hsa-miR-3939, hsa-miR-149-3p, hsa-miR-7106-3p, hsa-miR-6808-3p, hsa-miR-34b-3p, hsa-miR-4697-3p, hsa-miR-4524a-5p, hsa-miR-1179, hsa-miR-7-2-3p, hsa-miR-34c-3p,
hsa-miR-3131, hsa-miR-99a-5p, hsa-miR-1306-5p, hsa-miR-4429, hsa-miR-6511b-3p, hsa-miR-653-5p, hsa-miR-6778-5p, hsa-miR-889-3p, hsa-miR-4769-3p, hsa-miR-6895-3p, hsa-miR-4266, hsa-miR-448, hsa-miR-1538, hsa-miR-224-3p, hsa-miR-3689a-3p, hsa-miR-548ac, hsa-miR-4524b-3p, hsa-miR-19a-5p, hsa-miR-4789-3p, hsa-miR-498-5p, hsa-miR-548ap-5p, hsa-miR-197-3p, hsa-miR-1908-5p, hsa-miR-7855-5p, hsa-miR-4680-5p,
hsa-miR-4728-5p, hsa-miR-548w, hsa-miR-760, hsa-miR-5700, hsa-miR-4290, hsa-miR-10b-3p, hsa-miR-6503-3p, hsa-miR-765, hsa-miR-3689f, hsa-miR-6884-3p, hsa-miR-5192, hsa-miR-4762-5p, hsa-miR-4762-3p, hsa-miR-6825-5p, hsa-miR-4770, hsa-miR-16-5p, hsa-miR-3975, hsa-miR-3180-3p, hsa-miR-6845-5p, hsa-miR-500a-3p, hsa-miR-10b-5p, hsa-miR-7852-3p, hsa-miR-3150b-3p, hsa-miR-4296, hsa-miR-3659,
hsa-miR-664b-5p, hsa-miR-4467, hsa-miR-3156-5p, hsa-miR-302c-5p, hsa-miR-146b-3p, hsa-miR-4685-5p, hsa-miR-135a-5p, hsa-miR-4299, hsa-miR-3714, hsa-miR-6837-3p, hsa-miR-8485, hsa-miR-515-5p, hsa-miR-4708-5p, hsa-miR-483-3p, hsa-miR-2861, hsa-miR-1261, hsa-miR-548ad-3p, hsa-miR-548ae-3p, hsa-miR-4765, hsa-miR-5088-3p, hsa-miR-33b-3p, hsa-miR-2278, hsa-miR-5571-5p, hsa-miR-3922-5p, hsa-miR-518f-5p,
hsa-miR-8055, hsa-miR-890, hsa-miR-5194, hsa-miR-613, hsa-miR-940, hsa-miR-1303, hsa-miR-6889-5p, hsa-miR-6851-5p, hsa-miR-656-3p, hsa-miR-542-3p, hsa-miR-6086, hsa-miR-513a-5p, hsa-miR-6513-3p, hsa-miR-301a-3p, hsa-miR-6806-3p, hsa-miR-181a-5p, hsa-miR-520b-3p, hsa-miR-548ab, hsa-miR-6772-5p, hsa-miR-302b-3p, hsa-miR-188-5p, hsa-miR-499b-5p, hsa-miR-7153-5p, hsa-miR-7843-5p, hsa-miR-4646-3p,
hsa-miR-6741-3p, hsa-miR-6132, hsa-miR-7112-5p, hsa-miR-595, hsa-miR-4653-3p, hsa-miR-8060, hsa-miR-3163, hsa-miR-758-3p, hsa-miR-29b-1-5p, hsa-miR-4793-3p, hsa-miR-381-5p, hsa-miR-1225-3p, hsa-miR-3129-3p, hsa-miR-6852-5p, hsa-miR-2054, hsa-miR-548at-3p, hsa-miR-6510-5p, hsa-miR-198, hsa-miR-6867-3p, hsa-miR-190a-3p, hsa-miR-503-5p, hsa-miR-764, hsa-miR-148b-3p, hsa-miR-4684-5p, hsa-miR-519e-5p,
hsa-miR-920, hsa-miR-1825, hsa-miR-664a-3p, hsa-miR-4438, hsa-miR-524-5p, hsa-miR-369-3p, hsa-miR-502-5p, hsa-miR-23b-5p, hsa-miR-34a-5p, hsa-miR-3657, hsa-miR-1247-3p, hsa-miR-766-3p, hsa-miR-331-3p, hsa-miR-6829-3p, hsa-miR-153-3p, hsa-miR-208b-3p, hsa-miR-4701-3p, hsa-miR-618, hsa-miR-6788-5p, hsa-miR-6804-3p, hsa-miR-185-3p, hsa-miR-212-5p, hsa-miR-3663-5p, hsa-miR-4689, hsa-miR-4436b-5p,
hsa-miR-6088, hsa-miR-378j, hsa-miR-6814-5p, hsa-miR-4714-5p, hsa-miR-181b-5p, hsa-miR-301a-5p, hsa-miR-548au-5p, hsa-miR-6755-5p, hsa-miR-202-3p, hsa-miR-4418, hsa-miR-4680-3p, hsa-miR-4280, hsa-miR-8064, hsa-miR-4794, hsa-miR-3682-5p, hsa-miR-6822-5p, hsa-miR-562, hsa-miR-1277-5p, hsa-miR-182-5p, hsa-miR-556-3p, hsa-miR-493-3p, hsa-miR-5197-3p, hsa-miR-3190-5p, hsa-miR-4537, hsa-miR-548a-5p,
hsa-miR-6512-3p, hsa-miR-6843-3p, hsa-miR-5094, hsa-miR-6809-3p, hsa-miR-216a-5p, hsa-miR-5583-3p, hsa-miR-378h, hsa-miR-4699-5p, hsa-miR-4278, hsa-miR-599, hsa-miR-6769b-5p, hsa-miR-6515-5p, hsa-miR-516a-3p, hsa-miR-4491, hsa-miR-578, hsa-miR-3201, hsa-miR-3145-3p, hsa-miR-7-1-3p, hsa-miR-6513-5p, hsa-miR-587, hsa-miR-6765-5p, hsa-miR-5583-5p, hsa-miR-5699-5p, hsa-miR-4756-5p, hsa-miR-8067,
hsa-miR-6890-3p, hsa-miR-6876-5p, hsa-miR-130a-3p, hsa-miR-182-3p, hsa-miR-4480, hsa-miR-1178-3p, hsa-miR-3182, hsa-miR-632, hsa-miR-1229-3p, hsa-miR-609, hsa-miR-1245a, hsa-miR-1251-5p, hsa-miR-103a-3p, hsa-miR-600, hsa-miR-5187-3p, hsa-miR-676-3p, hsa-miR-1255b-2-3p, hsa-miR-944, hsa-miR-6779-3p, hsa-miR-379-3p, hsa-miR-340-5p, hsa-miR-6817-5p, hsa-miR-204-3p, hsa-miR-626, hsa-miR-27b-3p,
hsa-miR-127-5p, hsa-let-7g-3p, hsa-miR-3926, hsa-miR-372-5p, hsa-miR-379-5p, hsa-miR-6855-5p, hsa-miR-6887-5p, hsa-miR-591, hsa-miR-4650-5p, hsa-miR-4422, hsa-miR-302a-5p, hsa-miR-518c-5p, hsa-miR-4279, hsa-miR-3671, hsa-miR-1227-5p, hsa-miR-130b-3p, hsa-miR-4477a, hsa-miR-7850-5p, hsa-miR-3167, hsa-miR-26a-2-3p, hsa-miR-3152-5p, hsa-miR-1193, hsa-miR-126-3p, hsa-miR-3924, hsa-miR-4311,
hsa-miR-375-3p, hsa-miR-381-3p, hsa-miR-6846-5p, hsa-miR-6763-3p, hsa-miR-3922-3p, hsa-miR-2681-5p, hsa-miR-6866-3p, hsa-miR-6793-5p, hsa-miR-6751-5p, hsa-miR-6749-3p, hsa-miR-6851-3p, hsa-miR-3911, hsa-let-7c-5p, hsa-miR-148a-5p, hsa-miR-3646, hsa-miR-548j-3p, hsa-miR-6514-5p, hsa-miR-143-5p, hsa-miR-3662, hsa-miR-424-3p, hsa-miR-154-5p, hsa-miR-4761-5p, hsa-miR-33a-3p, hsa-miR-4640-3p, hsa-miR-6856-5p,
hsa-miR-2116-5p, hsa-miR-4763-3p, hsa-miR-6835-5p, hsa-miR-6781-5p, hsa-miR-378d, hsa-miR-548g-3p, hsa-miR-23a-5p, hsa-miR-603, hsa-miR-3173-5p, hsa-miR-1289, hsa-miR-4441, hsa-miR-1208, hsa-miR-6888-3p, hsa-miR-450b-5p, hsa-miR-3202, hsa-miR-943, hsa-miR-5586-5p, hsa-miR-6827-3p, hsa-miR-6762-5p, hsa-miR-181b-2-3p, hsa-miR-1271-5p, hsa-miR-4676-3p, hsa-miR-432-5p, hsa-miR-6836-5p, hsa-miR-4445-5p,
hsa-miR-3943, hsa-miR-7153-3p, hsa-miR-642a-5p, hsa-miR-4269, hsa-miR-4452, hsa-miR-3127-5p, hsa-miR-4713-5p, hsa-miR-380-5p, hsa-miR-2115-5p, hsa-miR-6778-3p, hsa-miR-3174, hsa-miR-650, hsa-miR-203a-3p, hsa-miR-4275, hsa-miR-1245b-5p, hsa-miR-4773, hsa-miR-4732-3p, hsa-miR-548az-3p, hsa-miR-6742-3p, hsa-miR-519a-3p, hsa-miR-2114-5p, hsa-miR-6870-5p, hsa-miR-371a-5p, hsa-miR-4657, hsa-miR-4764-5p,
hsa-miR-6842-5p, hsa-miR-548s, hsa-miR-6516-5p, hsa-miR-6876-3p, hsa-miR-5087, hsa-miR-4691-3p, hsa-miR-4533, hsa-miR-4420, hsa-let-7e-5p, hsa-miR-6731-5p, hsa-miR-6740-3p, hsa-miR-4700-5p, hsa-miR-3692-5p, hsa-miR-3074-5p, hsa-miR-506-5p, hsa-miR-30d-5p, hsa-miR-338-5p, hsa-miR-95-5p, hsa-miR-4538, hsa-miR-6833-3p, hsa-miR-6508-3p, hsa-miR-4728-3p, hsa-miR-4267, hsa-miR-629-3p, hsa-miR-1260b,
hsa-miR-548c-5p, hsa-miR-6805-5p, hsa-miR-497-3p, hsa-miR-106a-3p, hsa-miR-4635, hsa-miR-26a-5p, hsa-miR-1304-5p, hsa-miR-4648, hsa-miR-129-2-3p, hsa-miR-34b-5p, hsa-miR-548ag, hsa-miR-362-5p, hsa-miR-3152-3p, hsa-miR-711, hsa-miR-1267, hsa-miR-3119, hsa-miR-4535, hsa-miR-1470, hsa-miR-4715-5p, hsa-miR-128-1-5p, hsa-miR-4707-3p, hsa-miR-7113-5p, hsa-miR-3675-5p, hsa-miR-1203, hsa-miR-30a-5p,
hsa-miR-519e-3p, hsa-miR-219a-1-3p, hsa-miR-3665, hsa-miR-193b-5p, hsa-miR-320d, hsa-miR-873-3p, hsa-miR-6758-5p, hsa-miR-4499, hsa-miR-1249-5p, hsa-miR-486-5p, hsa-miR-6848-3p, hsa-miR-214-3p, hsa-miR-625-3p, hsa-miR-7976, hsa-miR-3140-5p, hsa-miR-4276, hsa-miR-6824-5p, hsa-miR-5584-5p, hsa-miR-4745-3p, hsa-miR-4506, hsa-miR-6734-3p, hsa-miR-5692c, hsa-miR-6873-3p, hsa-miR-6858-3p, hsa-miR-8073,
hsa-miR-450b-3p, hsa-miR-6753-3p, hsa-miR-4447, hsa-miR-3664-3p, hsa-miR-6840-3p, hsa-miR-4306, hsa-miR-3615, hsa-miR-1292-5p, hsa-miR-130a-5p, hsa-miR-7110-3p, hsa-miR-4768-5p, hsa-miR-1294, hsa-miR-7160-5p, hsa-miR-1914-3p, hsa-miR-378e, hsa-miR-7159-3p, hsa-miR-548b-5p, hsa-miR-564, hsa-miR-4781-3p, hsa-miR-380-3p, hsa-miR-622, hsa-miR-519c-5p, hsa-miR-523-5p, hsa-miR-7846-3p, hsa-miR-6764-5p,
hsa-miR-302b-5p, hsa-miR-6802-5p, hsa-miR-648, hsa-miR-371b-3p, hsa-miR-200c-3p, hsa-miR-7156-5p, hsa-miR-181c-5p, hsa-miR-6126, hsa-miR-155-3p, hsa-miR-6795-3p, hsa-miR-6090, hsa-miR-301b-5p, hsa-miR-3180-5p, hsa-miR-4295, hsa-miR-582-3p, hsa-miR-423-5p, hsa-miR-450a-1-3p, hsa-miR-4744, hsa-miR-3133, hsa-miR-1185-5p, hsa-miR-4682, hsa-miR-4738-3p, hsa-miR-3974, hsa-miR-525-5p, hsa-miR-3689b-3p,
hsa-miR-593-3p, hsa-miR-4326, hsa-miR-877-5p, hsa-miR-5582-5p, hsa-miR-92a-3p, hsa-miR-22-5p, hsa-miR-548h-3p, hsa-miR-571, hsa-miR-664b-3p, hsa-miR-6756-5p, hsa-miR-4469, hsa-miR-6131, hsa-miR-3162-5p, hsa-miR-101-3p, hsa-miR-221-5p, hsa-miR-4273, hsa-miR-4329, hsa-miR-4755-3p, hsa-miR-4778-5p, hsa-miR-4769-5p, hsa-miR-4784, hsa-miR-4760-3p, hsa-miR-4284, hsa-miR-548an, hsa-miR-582-5p,
hsa-miR-4693-3p, hsa-miR-3158-3p, hsa-miR-1260a, hsa-miR-4662a-5p, hsa-miR-4495, hsa-miR-6773-3p, hsa-miR-520c-5p, hsa-miR-6894-5p, hsa-miR-497-5p, hsa-miR-4659b-3p, hsa-miR-1972, hsa-miR-520a-5p, hsa-miR-5694, hsa-miR-454-3p, hsa-miR-3198, hsa-miR-590-3p, hsa-miR-7154-5p, hsa-miR-584-5p, hsa-miR-187-5p, hsa-miR-6128, hsa-miR-371b-5p, hsa-miR-6512-5p, hsa-miR-939-3p, hsa-miR-6753-5p, hsa-miR-548aq-3p,
hsa-miR-576-3p, hsa-miR-6748-3p, hsa-miR-7113-3p, hsa-miR-494-3p, hsa-miR-3154, hsa-miR-4430, hsa-miR-570-5p, hsa-miR-3668, hsa-miR-660-3p, hsa-miR-5011-5p, hsa-miR-4257, hsa-miR-141-5p, hsa-miR-5693, hsa-miR-4517, hsa-miR-134-3p, hsa-miR-4305, hsa-miR-4297, hsa-miR-4475, hsa-miR-553, hsa-miR-6831-5p, hsa-miR-4520-2-3p, hsa-miR-514a-3p, hsa-miR-342-3p, hsa-miR-802, hsa-miR-6882-5p,
hsa-miR-4490, hsa-miR-4665-5p, hsa-miR-887-5p, hsa-miR-1245b-3p, hsa-miR-6893-3p, hsa-miR-374a-5p, hsa-miR-4768-3p, hsa-miR-6760-3p, hsa-miR-302d-5p, hsa-miR-941, hsa-miR-4694-5p, hsa-miR-146a-3p, hsa-miR-4482-3p, hsa-miR-3682-3p, hsa-miR-6503-5p, hsa-miR-652-5p, hsa-miR-323b-3p, hsa-miR-3159, hsa-miR-1226-5p, hsa-miR-4795-5p, hsa-miR-3129-5p, hsa-miR-3120-3p, hsa-miR-6856-3p, hsa-miR-487b-3p, hsa-miR-15b-3p,
hsa-miR-2681-3p, hsa-miR-548z, hsa-miR-30c-2-3p, hsa-miR-6888-5p, hsa-miR-296-5p, hsa-miR-1297, hsa-miR-5689, hsa-miR-3663-3p, hsa-miR-5196-3p, hsa-miR-606, hsa-miR-9500, hsa-miR-487a-3p, hsa-miR-6852-3p, hsa-miR-5692a, hsa-miR-431-5p, hsa-miR-6770-5p, hsa-miR-668-3p, hsa-miR-4683, hsa-miR-4487, hsa-miR-522-3p, hsa-miR-3196, hsa-miR-548n, hsa-miR-6745, hsa-miR-133a-3p, hsa-miR-3622b-5p,
hsa-miR-6727-3p, hsa-miR-194-5p, hsa-miR-7851-3p, hsa-miR-5692b, hsa-miR-3612, hsa-miR-323a-3p, hsa-miR-6893-5p, hsa-miR-548ap-3p, hsa-miR-192-3p, hsa-miR-3189-5p, hsa-miR-663b, hsa-miR-3074-3p, hsa-miR-4801, hsa-miR-3176, hsa-miR-7106-5p, hsa-miR-373-3p, hsa-miR-885-5p, hsa-miR-6782-3p, hsa-miR-1281, hsa-miR-1243, hsa-miR-6795-5p, hsa-miR-4679, hsa-miR-4766-5p, hsa-miR-4468, hsa-miR-3679-5p,
hsa-miR-5197-5p, hsa-miR-328-3p, hsa-miR-6875-3p, hsa-miR-520f-3p, hsa-miR-3170, hsa-miR-8074, hsa-miR-1180-3p, hsa-miR-616-5p, hsa-miR-19b-2-5p, hsa-miR-4751, hsa-miR-7973, hsa-miR-6886-3p, hsa-miR-150-5p, hsa-miR-1252-3p, hsa-miR-3678-3p, hsa-miR-26b-5p, hsa-miR-5010-3p, hsa-miR-138-2-3p, hsa-miR-345-3p, hsa-miR-6811-5p, hsa-miR-6501-5p, hsa-miR-1184, hsa-miR-921, hsa-miR-3658, hsa-miR-6747-3p,
hsa-miR-653-3p, hsa-miR-6865-3p, hsa-miR-4458, hsa-miR-548av-3p, hsa-miR-326, hsa-miR-300, hsa-miR-5092, hsa-miR-4522, hsa-miR-4252, hsa-miR-5680, hsa-miR-519b-5p, hsa-miR-4699-3p, hsa-miR-3123, hsa-miR-675-3p, hsa-miR-1-3p, hsa-miR-141-3p, hsa-miR-4802-3p, hsa-miR-3978, hsa-miR-6818-3p, hsa-miR-6828-5p, hsa-miR-1302, hsa-miR-548ao-3p, hsa-miR-888-5p, hsa-miR-6812-3p, hsa-miR-548am-5p,
hsa-miR-4668-3p, hsa-miR-6823-5p, hsa-miR-6832-5p, hsa-miR-410-5p, hsa-miR-6865-5p, hsa-miR-6821-3p, hsa-miR-4433b-3p, hsa-miR-5696, hsa-miR-6799-3p, hsa-miR-2277-3p, hsa-miR-184, hsa-miR-4671-5p, hsa-miR-1228-3p, hsa-miR-4667-3p, hsa-miR-4455, hsa-miR-3191-5p, hsa-let-7a-5p, hsa-miR-4677-5p, hsa-miR-1296-5p, hsa-miR-4716-5p, hsa-miR-4731-5p, hsa-miR-1272, hsa-miR-4527, hsa-miR-8087, hsa-miR-645,
hsa-miR-365b-3p, hsa-miR-191-5p, hsa-miR-4645-5p, hsa-miR-324-3p, hsa-miR-4328, hsa-miR-208b-5p, hsa-miR-548y, hsa-miR-1911-5p, hsa-miR-6794-5p, hsa-miR-6829-5p, hsa-miR-548ah-5p, hsa-miR-6832-3p, hsa-miR-125a-3p, hsa-miR-3130-5p, hsa-miR-6839-5p, hsa-miR-5584-3p, hsa-miR-7703, hsa-miR-6821-5p, hsa-miR-6771-5p, hsa-miR-633, hsa-miR-1915-3p, hsa-miR-4669, hsa-miR-6746-5p, hsa-miR-29a-3p, hsa-miR-4307,
hsa-miR-3691-3p, hsa-miR-3187-3p, hsa-miR-371a-3p, hsa-miR-2110, hsa-miR-6765-3p, hsa-miR-3124-3p, hsa-miR-2116-3p, hsa-miR-541-3p, hsa-miR-4739, hsa-miR-6780a-3p, hsa-miR-548ay-3p, hsa-miR-6747-5p, hsa-miR-4282, hsa-miR-4660, hsa-miR-222-5p, hsa-miR-383-3p, hsa-miR-21-5p, hsa-miR-100-5p, hsa-miR-5695, hsa-miR-6775-3p, hsa-miR-5586-3p, hsa-miR-659-5p, hsa-miR-335-3p, hsa-miR-215-5p, hsa-miR-6787-5p,
hsa-miR-20b-5p, hsa-miR-487a-5p, hsa-miR-520a-3p, hsa-miR-6845-3p, hsa-miR-5004-3p, hsa-miR-1323, hsa-miR-7151-3p, hsa-miR-433-5p, hsa-miR-145-3p, hsa-miR-361-5p, hsa-miR-6869-3p, hsa-miR-337-3p, hsa-miR-4796-3p, hsa-miR-6780b-3p, hsa-miR-203b-3p, hsa-miR-4436b-3p, hsa-miR-17-3p, hsa-miR-6751-3p, hsa-miR-7111-3p, hsa-miR-2053, hsa-miR-135b-3p, hsa-miR-7162-3p, hsa-miR-519a-5p, hsa-miR-4688, hsa-miR-548g-5p,
hsa-miR-106a-5p, hsa-miR-4291, hsa-miR-19b-3p, hsa-miR-493-5p, hsa-miR-6129, hsa-miR-6838-5p, hsa-miR-3976, hsa-miR-615-5p, hsa-miR-210-3p, hsa-miR-7152-5p, hsa-miR-4691-5p, hsa-miR-3960, hsa-miR-5681a, hsa-miR-211-3p, hsa-miR-5685, hsa-miR-6836-3p, hsa-miR-4486, hsa-miR-6786-5p, hsa-miR-769-3p, hsa-miR-6881-3p, hsa-miR-365a-3p, hsa-miR-655-3p, hsa-miR-548d-3p, hsa-miR-6721-5p, hsa-miR-892c-3p,
hsa-miR-766-5p, hsa-miR-4501, hsa-miR-4653-5p, hsa-miR-509-5p, hsa-miR-548at-5p, hsa-miR-92b-5p, hsa-miR-4483, hsa-miR-4453, hsa-miR-124-3p, hsa-miR-4800-5p, hsa-miR-328-5p, hsa-miR-4714-3p, hsa-miR-2682-5p, hsa-miR-3925-5p, hsa-miR-339-5p, hsa-miR-4462, hsa-miR-5007-3p, hsa-miR-4690-3p, hsa-miR-4265, hsa-miR-4673, hsa-miR-5581-5p, hsa-miR-6757-5p, hsa-miR-142-3p, hsa-miR-769-5p, hsa-miR-548aj-3p
